# Charcot-Marie-Tooth disease type 2A1

Organism: Rattus norvegicus
Source: Alliance of Genome Resources disease annotations
Evidence codes: IEA electronic annotation

A Charcot-Marie-Tooth disease type 2 that has material basis in heterozygous mutation in the KIF1B gene on chromosome 1p36.

Associated genes (1):
- Kif1b (kinesin family member 1B): implicated via orthology, IEA based on KIF1B (Hsa), Kif1b (Mmu)

Identifier: DOID:0110154
Synonyms: Charcot-Marie-Tooth disease, axonal, autosomal dominant, type 2A1; Charcot-Marie-Tooth disease, axonal, type 2A1; Charcot-Marie-Tooth disease, neuronal, type 2A1; Charcot-Marie-Tooth neuropathy type 2A1; CMT2A1; hereditary motor and sensory neuropathy IIA1
Parent terms: is a autosomal dominant disease; is a Charcot-Marie-Tooth Disease, Type 2A
